Thick Ascending Limb cell, Kidney
Mus musculus, CellMarker 2.0

Papers: Representation and relative abundance of cell-type selective markers in whole-kidney RNA-Seq data. Kidney international 2019 (PMID 30826016)
Tissue: Kidney
Condition: normal

Marker genes (11):
- Igf1 (insulin-like growth factor 1): experiment (PMID 30826016)
- Irx2 (Iroquois homeobox 2): experiment (PMID 30826016)
- Kcnt1 (potassium channel, subfamily T, member 1): experiment (PMID 30826016)
- Lipg (lipase G, endothelial type): experiment (PMID 30826016)
- Lrrc66 (leucine rich repeat containing 66): experiment (PMID 30826016)
- Ppp1r1b (protein phosphatase 1, regulatory inhibitor subunit 1B): experiment (PMID 30826016)
- Ptgs2 (prostaglandin-endoperoxide synthase 2): experiment (PMID 30826016)
- Slc12a1 (solute carrier family 12, member 1): experiment (PMID 30826016)
- Smarcd3 (SWI/SNF related BAF chromatin remodeling complex subunit D3): experiment (PMID 30826016)
- Tnni1 (troponin I, skeletal, slow 1): experiment (PMID 30826016)
- Umod (uromodulin): experiment (PMID 30826016)
